Organism: Sus scrofa
Source: Gene Ontology annotations
Aspect: biological process
Evidence codes: IEA electronic annotation

Genes annotated directly (2):
- MEGF10 (multiple EGF like domains 10): involved in, IEA
- SDC1 (syndecan 1): involved in, IEA

GO term: myoblast development
The process whose specific outcome is the progression of the myoblast over time, from its formation to the mature structure. A myoblast is a mononucleate cell type that, by fusion with other myoblasts, gives rise to the myotubes that eventually develop into skeletal muscle fibers.
Identifier: GO:0048627
Parent terms: is a cell development; part of myoblast differentiation
